# RP11-1134I14.4

Organism: Homo sapiens
Source: miEAA, NPInter mature

microRNAs (3):
- hsa-miR-361-3p
- hsa-miR-425-5p
- hsa-miR-543
